Gene set: microtubule (GO:0005874)
Species: Caenorhabditis elegans
Database: WormEnrichr library GO Cellular Component GeneRIF
Set type: genes linked to the term through PubMed papers that mention both

Genes (53):
air-1 ajm-1 apr-1 arl-8 ced-7 che-10 daf-16 dapk-1 dhc-1 dlg-1 dnc-1 eff-1 eif-3.K fat-1 fkb-6 fzr-1 gpr-1 gpr-2 grdn-1 gsp-2 hsf-1 hsp-90 ift-139 klp-11 klp-15
klp-16 klp-18 let-7 let-99 lgg-1 lgg-2 lin-14 lin-41 lin-5 mapk-15 mec-2 mei-1 mel-28 mks-5 ndc-80 par-1 ptl-1 ptrn-1 rpm-1 sas-5 ska-1 sma-5 spd-1 tba-6 ubr-4
unc-104 unc-70 zyg-1
